subpallium development
Danio rerio, ZFIN single-gene phenotypes, by affected structure or process

The process whose specific outcome is the progression of the subpallium over time, from its formation to the mature structure. The subpallium is the base region of the telencephalon.

Identifier: GO:0021544
Parent terms: is a animal gross anatomical part developmental process; part of telencephalon development
Aspect: biological process

Genes whose perturbation gives this phenotype (1):
- foxg1a (forkhead box G1a): (decreased process quality) foxg1a<sud24/sud24> ZDB-PUB-240222-6
